Disease: Bardet-Biedl syndrome 1 (disorder)
Organism: Homo sapiens
Source: DisGeNET, all sources
Class: Disease or Syndrome
UMLS: C2936862

Score 0.3 or more (17):
- BBS1 (Bardet-Biedl syndrome 1)
- CCDC28B (coiled-coil domain containing 28B)
- MKKS (MKKS centrosomal shuttling protein)
- BBS9 (Bardet-Biedl syndrome 9)
- BBS10 (Bardet-Biedl syndrome 10)
- BBS2 (Bardet-Biedl syndrome 2)
- BBS4 (Bardet-Biedl syndrome 4)
- TRIM32 (tripartite motif containing 32)
- WDPCP (WD repeat containing planar cell polarity effector)
- MKS1 (MKS transition zone complex subunit 1)
- BBS7 (Bardet-Biedl syndrome 7)
- CEP290 (centrosomal protein 290)
- ARL6 (ARF like GTPase 6)
- TTC8 (tetratricopeptide repeat domain 8)
- BBS5 (Bardet-Biedl syndrome 5)
- BBS12 (Bardet-Biedl syndrome 12)
- KIF7 (kinesin family member 7)

Score 0.1 to 0.3 (2):
- TMEM67 (transmembrane protein 67)
- ZDHHC24 (zDHHC palmitoyltransferase 24)

Score below 0.1, mostly text-mined (1):
EHD1
